Organism: Escherichia coli K-12
Source: Gene Ontology annotations
Aspect: molecular function
Evidence codes: EXP inferred from experiment; IEA electronic annotation

Genes annotated directly (1):
- hcxB (hydroxycarboxylate dehydrogenase B): enables, EXP PMID:27941785; IEA

GO term: (R)-4-hydroxyphenyllactate dehydrogenase (NADP+) activity
Catalysis of the reaction: NADP+ + (R)-3-(4-hydroxyphenyl)lactate = NADPH + H+ + 3-(4-hydroxyphenyl)pyruvate.
Identifier: GO:0047029
Parent terms: is a oxidoreductase activity, acting on the CH-OH group of donors, NAD or NADP as acceptor
